Organism: Homo sapiens
Source: GTRD 20.06
Method: at least one ChIP-seq meta-cluster of the factor in the promoter, -1000 to +100 bp from the transcription start site

Bound genes (47):
AC008443.4, ACYP2, AGBL5, AGBL5-AS1, AL109923.1, AL136172.1, ALG3, ANKRD36, CBFB, CDC45, CLN3, DMAP1, DNAAF19, ECE2, EFTUD2, ENSG00000181741, ENSG00000233825, ENSG00000257155, ENSG00000261832, ENSG00000279901, EPC1-AS1, FAM187A, GIN1, H4C8, HMGB1,
HNRNPC, HSPA6, ILF2, KCTD5, MMADHC, MRPL52, MRPS31P5, MTTP, NSFL1C, NUBPL, PNN, PPIP5K2, RAB11A, RAB7A, RBL1, RPL7L1, SLC7A7, SNRPB, TRMT10A, UFD1, UQCRC2, WWP2

Factor: MCRS1 (microspherule protein 1)
